Set: chromosomal breakage induced by crosslinking agents
Species: Homo sapiens
Database: Harmonizome dataset HPO Gene-Disease Associations
Description: Increased amount of chromosomal breaks in cultured blood lymphocytes or other cells induced by treatment with DNA cross-linking agents such as diepoxybutane and mitomycin C. (Human Phenotype Ontology, HP_0003221)
Link: http://compbio.charite.de/hpoweb/showterm?id=HP:0003221
Set type: phenotype
Association: gene-phenotype associations by mapping disease genes to disease phenotypes
Measurement: association by data aggregation

Genes (8):
FANCE, FANCD2, FANCC, PALB2, BRIP1, FANCI, FANCA, BRCA2
